microRNA set: regulation of histone modification
Species: Homo sapiens
Database: miEAA, miRPathDB GO Biological process mature

microRNAs (34):
- hsa-miR-145-5p
- hsa-miR-5587-3p
- hsa-miR-206
- hsa-miR-34c-5p
- hsa-miR-663a
- hsa-miR-421
- hsa-miR-574-3p
- hsa-miR-21-5p
- hsa-miR-24-3p
- hsa-miR-155-5p
- hsa-miR-30c-5p
- hsa-miR-34a-5p
- hsa-miR-892b
- hsa-miR-6881-5p
- hsa-miR-200c-3p
- hsa-miR-6789-5p
- hsa-miR-92a-3p
- hsa-miR-27a-3p
- hsa-miR-26a-5p
- hsa-miR-126-3p
- hsa-miR-199a-5p
- hsa-miR-424-5p
- hsa-miR-195-5p
- hsa-miR-30b-5p
- hsa-miR-181a-5p
- hsa-miR-30a-5p
- hsa-miR-15a-5p
- hsa-miR-30e-5p
- hsa-miR-223-3p
- hsa-miR-342-5p
- hsa-miR-212-3p
- hsa-miR-497-5p
- hsa-miR-30d-5p
- hsa-miR-200a-3p
